Organism: Canis lupus familiaris
Source: Gene Ontology annotations
Aspect: molecular function
Evidence codes: IBA biological aspect of ancestor; IEA electronic annotation

Genes annotated directly (1):
- SOAT2 (sterol O-acyltransferase 2): enables, IBA; IEA

Genes annotated directly: enables, IEA; IBA (8):
- DBIL5 (diazepam binding inhibitor-like 5)
- ACBD7 (acyl-CoA binding domain containing 7)
- ACBD4 (acyl-CoA binding domain containing 4)
- LOC102153461 (acyl-CoA-binding protein-like)
- LOC608150 (acyl-CoA-binding protein-like)
- LOC100683335 (acyl-CoA-binding protein-like)
- ACBD6 (acyl-CoA binding domain containing 6)
- DBI (diazepam binding inhibitor, acyl-CoA binding protein)

Genes annotated directly: enables, IEA (8):
ACADVL, ACBD3, ACBD5, ACOT7, ECI2, GCDH, SCP2, SOAT1

Further genes annotated to more specific terms (2):
- FABP1 (fatty acid binding protein 1)
- PNPLA3 (patatin like phospholipase domain containing 3)

GO term: fatty-acyl-CoA binding
Binding to a fatty-acyl-CoA, any derivative of coenzyme A in which the sulfhydryl group is in thiolester linkage with a fatty acyl group.
Identifier: GO:0000062
Synonyms: fatty-acyl-coenzyme A binding
Parent terms: is a acyl-CoA binding; is a fatty acid derivative binding
Child terms with annotated genes: long-chain fatty acyl-CoA binding (4)
